cryoglobulinemia
Mus musculus, Rat Genome Database disease ontology annotations

A hypersensitivity reaction type IV disease that involves large amounts of cryoglobulins in the blood which become thick or gel-like in cold temperatures.

Identifier: DOID:2917
Synonyms: cryoglobulinemias; cryoimmunoglobulinaemia
Parent terms: is a hypersensitivity reaction type IV disease; is a vascular hemostatic disease; is a Paraproteinemias
Child terms with annotated genes: cryoglobulinemic vasculitis (2); Familial Mixed Cryoglobulinemia (1)
Evidence codes: IAGP association of genotype and phenotype; ISO sequence orthology

Genes annotated directly (8):
- Tcn2 (transcobalamin 2): ISO PMID:3574578
- Cxcl10 (C-X-C motif chemokine ligand 10): ISO PMID:18775023
- Abcb1a (ATP-binding cassette, sub-family B member 1A): susceptibility, ISO PMID:28453396
- Tslp (thymic stromal lymphopoietin): IAGP from MouseDO
- Ifnl2 (interferon lambda 2): susceptibility, ISO PMID:24293567
- Ifnl3 (interferon lambda 3): severity, ISO PMID:24293567
- Cd86 (CD86 antigen): ISO PMID:23840845
- Tnf (tumor necrosis factor): ISO PMID:19860001

Further genes annotated to more specific terms (2):
Aicda, Fcgr4
